MP_ABNORMAL_PLATELET_ALPHA_GRANULE_MORPHOLOGY
Mus musculus, MSigDB 2026.2.Mm, Mammalian Phenotype Ontology

any structural anomaly of the most abundant secretory organelle found in blood platelets, and which store adhesive molecules such as von Willebrand factor and fibrinogen, growth factors and inflammatory and angiogenic mediators, which play crucial roles in inflammatory responses and tumor genesis

Exact source: MP:0014060

Members (9):
- Abcg5 (ATP binding cassette subfamily G member 5)
- Agbl4 (ATP/GTP binding protein-like 4)
- Itga2b (integrin alpha 2b)
- Nbeal2 (neurobeachin-like 2)
- Pik3c2a (phosphatidylinositol-4-phosphate 3-kinase catalytic subunit type 2 alpha)
- Rabggta (Rab geranylgeranyl transferase, a subunit)
- Wdr1 (WD repeat domain 1)
- Zfp385a (zinc finger protein 385A)
- Zfpm1 (zinc finger protein, multitype 1)
